# GSK3A (glycogen synthase kinase 3 alpha)

Organism: Homo sapiens
Source: KEA3, STRING.bind library
Content: physical partners from STRING

Interacting proteins (114):
WNT4, RGS2, RGS7, FRAT2, PPP2R5D, CSNK1G2, APC2, PATJ, DVL2, RGS11, CORIN, PSMD1, DLG5, FZD5, CSNK1A1L, RGS1, PPP2R5E, PPP1R2, LRP6, A1BG-AS1, UCK2, GRID2IP, GSK3B, SFRP1, UBE2D3,
PRKACA, CUL1, LNX1, CTNNBIP1, RGS4, RGS12, GLI3, RGS6, WNT8A, PPP2R5A, RGS3, CSNK1E, WNT9A, WNT9B, LRP5, UBE2D2, CUL3, RNF7, RGS18, AXIN1, WNT2B, SIAH1, CSNK1D, DVL3, BIRC6,
WNT5B, PPP2CA, CTNNB1, WDR64, APC, RGS21, IGDCC3, UBE2D4, GLI2, RBX1, PRKACB, GSKIP, SFRP5, FBXW11, CACUL1, RGS20, PPP2R2A, AKAP9, PDZD2, RGS19, CACYBP, GLI1, UBE2D1, PPP2R2D, PPP2R5C,
RGS5, PRKACG, LRP5L, PPP2R5B, RGS16, FBXW7, SKP1, PPP2CB, RGS14, PRKX, RGS17, WNT3, DVL1, PPP2R2B, FRAT1, MAGI3, CSNK1A1, NAP1L4, WNT3A, UCK1, RGS8, SMO, NAP1L1, RGS10, CSNK1G3,
WNT5A, CSNK1G1, BTRC, CASK, WNT2, RGS9, SGK3, UCKL1, WNT1, PPP2R2C, RGS13, AXIN2, WNT8B, JUP
